Organism: Schizosaccharomyces pombe
Source: Gene Ontology annotations
Aspect: biological process
Evidence codes: EXP inferred from experiment; IGI genetic interaction

Genes annotated directly (2):
- dnm1 (dynamin-related GTPase Dnm1): involved in, IGI with nda3 PMID:19373772
- num1 (dynein-anchoring factor Num1): involved in, EXP PMID:30649994

GO term: establishment of mitochondrion localization, microtubule-mediated
The directed movement of the mitochondrion to a specific location, by a process involving microtubules.
Identifier: GO:0034643
Synonyms: establishment of mitochondrion localisation, microtubule-mediated; microtubule-mediated mitochondrion localization; mitochondrial localization, microtubule-mediated
Parent terms: is a microtubule-based movement; is a establishment of mitochondrion localization
